# Flat sella turcica

Organism: Homo sapiens
Source: Human Phenotype Ontology gene annotations

An abnormally flat sella turcica.

Genes with this phenotype in their diseases (2):
- ALDH18A1 (aldehyde dehydrogenase 18 family member A1): cutis laxa, autosomal dominant 3 (OMIM:616603, 1/8)
- FLNA (filamin A): otopalatodigital syndrome type 2 (OMIM:304120, 1/1)

Identifier: HP:0100857
Parent terms: is a Deformed sella turcica
